Set: MP_ABNORMAL_CORNEA_SIZE
Species: Mus musculus
Database: MSigDB 2026.2.Mm, Mammalian Phenotype Ontology
Description: deviation from the average range of cornea size for a given organism
Exact source: MP:0031498

Members (78):
- Myrf (myelin regulatory factor)
- Pitx3 (paired-like homeodomain transcription factor 3)
- Trappc2b (trafficking protein particle complex 2B)
- Col5a2 (collagen, type V, alpha 2)
- Col8a1 (collagen, type VIII, alpha 1)
- Frem1 (Fras1 related extracellular matrix protein 1)
- Zeb1 (zinc finger E-box binding homeobox 1)
- Klf12 (Kruppel-like transcription factor 12)
- Slc30a7 (solute carrier family 30 (zinc transporter), member 7)
- Ube3b (ubiquitin protein ligase E3B)
- Otx1 (orthodenticle homeobox 1)
- Foxc1 (forkhead box C1)
- Tgfb2 (transforming growth factor, beta 2)
- Rab19 (RAB19, member RAS oncogene family)
- Sec14l5 (SEC14-like lipid binding 5)
- Bscl2 (BSCL2 lipid droplet biogenesis associated, seipin)
- Kifc3 (kinesin family member C3)
- Adgrf4 (adhesion G protein-coupled receptor F4)
- Kera (keratocan)
- Mapkap1 (mitogen-activated protein kinase associated protein 1)
- B3gnt7 (UDP-GlcNAc:betaGal beta-1,3-N-acetylglucosaminyltransferase 7)
- Ccdc180 (coiled-coil domain containing 180)
- Poldip3 (polymerase (DNA-directed), delta interacting protein 3)
- Chst5 (carbohydrate sulfotransferase 5)
- Spn (sialophorin)
- Bmp4 (bone morphogenetic protein 4)
- Pnldc1 (poly(A)-specific ribonuclease (PARN)-like domain containing 1)
- Gas1 (growth arrest specific 1)
- Hyal4 (hyaluronoglucosaminidase 4)
- Pde4dip (phosphodiesterase 4D interacting protein (myomegalin))
- Sh3pxd2b (SH3 and PX domains 2B)
- Cldnd2 (claudin domain containing 2)
- Slc30a6 (solute carrier family 30 (zinc transporter), member 6)
- Slc39a13 (solute carrier family 39 (metal ion transporter), member 13)
- Tm4sf19 (transmembrane 4 L six family member 19)
- Mcph1 (microcephaly, primary autosomal recessive 1)
- Adam17 (a disintegrin and metallopeptidase domain 17)
- Ten1 (TEN1 telomerase capping complex subunit)
- Ppfia4 (protein tyrosine phosphatase, receptor type, f polypeptide (PTPRF), interacting protein (liprin), alpha 4)
- Slc4a11 (solute carrier family 4, sodium bicarbonate transporter-like, member 11)
- Ppp2cb (protein phosphatase 2 (formerly 2A), catalytic subunit, beta isoform)
- Lgr4 (leucine-rich repeat-containing G protein-coupled receptor 4)
- Slc4a4 (solute carrier family 4 (anion exchanger), member 4)
- Hrh4 (histamine receptor H4)
- Iqcb1 (IQ calmodulin-binding motif containing 1)
- Evi5l (ecotropic viral integration site 5 like)
- Ascc1 (activating signal cointegrator 1 complex subunit 1)
- Frmd4b (FERM domain containing 4B)
- Pex19 (peroxisomal biogenesis factor 19)
- Col4a2 (collagen, type IV, alpha 2)
- Lum (lumican)
- Dpt (dermatopontin)
- Alg14 (asparagine-linked glycosylation 14)
- Bnc2 (basonuclin zinc finger protein 2)
- Ppip5k2 (diphosphoinositol pentakisphosphate kinase 2)
- Lep (leptin)
- Adamts10 (ADAM metallopeptidase with thrombospondin type 1 motif 10)
- Tiam1 (T cell lymphoma invasion and metastasis 1)
- Cdc14b (CDC14 cell division cycle 14B)
- Grip1 (glutamate receptor interacting protein 1)
- Bace2 (beta-site APP-cleaving enzyme 2)
- Mab21l1 (mab-21-like 1)
- Egfr (epidermal growth factor receptor)
- Col8a2 (collagen, type VIII, alpha 2)
- Tead1 (TEA domain family member 1)
- Cenpt (centromere protein T)
- Maf (MAF bZIP transcription factor)
- Zfp469 (zinc finger protein 469)
- Awat2 (acyl-CoA wax alcohol acyltransferase 2)
- Adipor1 (adiponectin receptor 1)
- Gje1 (gap junction protein, epsilon 1)
- Otub1 (OTU domain, ubiquitin aldehyde binding 1)
- Wdr45 (WD repeat domain 45)
- Msx2 (msh homeobox 2)
- Tmem50b (transmembrane protein 50B)
- App (amyloid beta precursor protein)
- Sirt6 (sirtuin 6)
- Mbd2 (methyl-CpG binding domain protein 2)
